Organism: Homo sapiens
Source: Harmonizome
Chemical ligand-receptor interactions curated by experts

## [Ala31 Aib32]NPY (pig)
Genes: NPY1R, NPY2R, NPY4R, NPY5R

## [3H](-)CGP 12177
Genes: ADRB1

## [Ile5 Val21]PTHrP-(1-34) (human)
Genes: PTH1R

## [18F]SPA-RQ
Genes: TACR1

## [11C]doxepin
Genes: HRH1

## Gö 7874
Genes: CHRM1, CHRM2, CHRM3, CHRM4

## [Tyr8]GnRH
Genes: GNRHR

## d(CH2)5[Tyr(Et)2 Val4 des-Gly9]AVP
Genes: AVPR1A, AVPR1B, AVPR2

## [125I]NKA (human mouse rat)
Genes: TACR2

## [125I]1DMe
Genes: NPFFR1

## [3H]ICI-198615
Genes: CYSLTR1, CYSLTR2

## [3H]BSP
Genes: SLCO1A2, SLCO1B3, SLCO1C1, SLCO2B1

## [3H]alanine
Genes: SLC38A1, SLC38A2, SLC38A4

## difluorophenyl-dihydro-indenyl isobutyl-dioxopiperazinyl-isopropylethanamide
Genes: OXTR

## [35S]TBPS
Genes: GABRA1, GABRA2, GABRA3, GABRA4, GABRA5, GABRA6

## diphosphoglycolyl proline
Genes: MVD

## [Ga-DOTA Tyr3 Thr8]octreotide
Genes: SSTR2

## [D-Tyr6 (R)-APA11 Phe13 Nle14]bombesin-(6-14)
Genes: BRS3

## aspirin triggered lipoxin A4
Genes: FPR2

## N-methyl scopolamine
Genes: CHRM1, CHRM3

## [3H]52770 RP
Genes: PTAFR

## [125I][His9]ghrelin (human)
Genes: GHSR

## [125I]CT (human)
Genes: CALCR

## [Ile5 Trp23]PTHrP-(4-36) (human)
Genes: PTH1R, PTH2R

## [125I]CCL1 (mouse)
Genes: CCR8

## [125I]SDF-1β (human)
Genes: CXCR4

## [3H]quisqualate
Genes: GRM1

## [125I]KC-Tyr
Genes: CXCR2

## [125I]motilin (human)
Genes: MLNR

## galanin(3-29) (rat/mouse)
Genes: GALR1, GALR2, GALR3


Collection: Guide to Pharmacology Chemical Ligands of Receptors
